Relations of Homo sapiens PRH2 in curated interaction databases, through Pathway Commons

PRH2 interacts with AQP6 (BioGRID) [PMID 32296183]; ASPH (BioGRID) [PMID 32296183]; AXL (IntAct) [PMID 32707033]; CCP110 (IntAct) [PMID 35709258]; DDX3X (BioGRID) [PMID 34445801]; EHMT1 (BioGRID) [PMID 24981860]; EHMT2 (IntAct/BioGRID) [PMID 24981860]; ESR2 (BioGRID) [PMID 29509190]; FAM20C (IntAct) [PMID 26091039]; GABARAP (IntAct) [PMID 20562859]; GPR37L1 (BioGRID) [PMID 32296183]; HCCS (BioGRID) [PMID 24981860]; HNRNPL (BioGRID) [PMID 28611215]; MEN1 (BioGRID) [PMID 35850772]; MTIF3 (BioGRID) [PMID 32296183]; MUC7 (IntAct) [PMID 16203048]; NR3C1 (BioGRID) [PMID 35124280]; PHF23 (BioGRID) [PMID 24981860]; PPIB (BioGRID) [PMID 32296183]; PRKAB2 (IntAct) [PMID 20562859]; PRKX (IntAct) [PMID 32707033]; PTPN20 (BioGRID) [PMID 28675297]; SPDL1 (BioGRID) [PMID 30258100]; TAC3 (BioGRID) [PMID 32296183]; TMCO5A (BioGRID) [PMID 32296183].
PRH2 interacts with TMEM14B (BioGRID) [PMID 32296183]; TOP3B (BioGRID) [PMID 35748872]; WIZ (BioGRID) [PMID 24981860]; ZNF644 (BioGRID) [PMID 24981860].